GO term: positive regulation of protein import into nucleus
Species: Candida parapsilosis CDC317
Database: Gene Ontology annotations
Description: Any process that activates or increases the frequency, rate or extent of movement of proteins from the cytoplasm into the nucleus.
Identifier: GO:0042307
Synonyms: positive regulation of protein import into cell nucleus; positive regulation of protein transport from cytoplasm to nucleus; positive regulation of protein-nucleus import; up regulation of protein import into nucleus; up-regulation of protein import into nucleus; upregulation of protein import into nucleus
Parent terms: is a regulation of protein import into nucleus; is a positive regulation of nucleocytoplasmic transport; is a positive regulation of intracellular protein transport; is a positive regulation of protein localization to nucleus
Regulates: positively regulates protein import into nucleus
Aspect: biological process
Evidence codes: IEA electronic annotation

Genes annotated directly (3):
- CDC28 (cyclin-dependent serine/threonine-protein kinase): acts upstream of or within, IEA
- HOG1 (mitogen-activated protein kinase): acts upstream of or within, IEA
- RAS1 (Ras family GTPase): acts upstream of or within, IEA
